# protein splicing

Organism: Dictyostelium discoideum
Source: Gene Ontology annotations
Aspect: biological process
Evidence codes: IDA direct assay

The post-translational removal of peptide sequences from within a protein sequence.

Genes annotated directly (1):
- capB (hypothetical protein): involved in, IDA PMID:21667333

Further genes annotated to more specific terms (1):
rpc2

Identifier: GO:0030908
Parent terms: is a protein processing
Child terms with annotated genes: intein-mediated protein splicing (1)
